Relations of Homo sapiens FDXACB1 in curated interaction databases, through Pathway Commons

FDXACB1 interacts with GALNT6 (BioGRID) [PMID 33961781]; H3-4 (IntAct/BioGRID) [PMID 30021884]; HERC4 (IntAct/BioGRID) [PMID 28514442, 33961781]; MYNN (IntAct/BioGRID) [PMID 32296183]; RBMXL1 (IntAct/BioGRID) [PMID 28514442]; RBMXL2 (BioGRID) [PMID 22939629]; THUMPD1 (IntAct/BioGRID) [PMID 26186194, 28514442, 33961781]; TRAF2 (IntAct/BioGRID) [PMID 25416956, 32296183]; TUBGCP4 (IntAct/BioGRID) [PMID 32296183]; ZNF250 (IntAct/BioGRID) [PMID 32296183]; ZSCAN18 (IntAct/BioGRID) [PMID 32296183].